Organism: Homo sapiens
Source: ChEA3 tissue library, ovary
Content: genes co-expressed with the factor in samples of this tissue

Co-expressed genes (300):
TCAF2P1, USP13, WASF1, AASS, ITPR1, LHCGR, TGM4, ACSL4, ZEB2, SPHKAP, SUPT20H, CUL4B, TRPC3, SETDB2, WDR44, CCKBR, CYP11A1, ELAPOR2, GREB1L, MRO, RHOU, MGARP, STAR, HSD3B2, PTPN21,
JCAD, C2CD2, EIF4G3, ACP3, ARHGAP20, THBS4, RP11-815D16.1, PLA2G4A, PCNX1, KL, CRISPLD2, RUNX2, RPL17P46, SCARB1, HSD11B1, HSD3BP2, PPM1L, FHOD3, CDK19, PEG3, CYP51A1P2, LAMA2, PDE7B, GATA4, SMARCA1,
SCD, HDC, MCC, MMD, ACSS3, MAGI1, PRKX, RP11-1113L8.2, ALAD, ZCCHC14, MSMO1, UBR3, HSD3BP1, MRAP, MOCOS, KLHL4, ADAMTS9, SLC47A1, ALDH3A2, AMOTL1, CCDC69, ZIM2, CCDC85A, ZNF189, CMAS,
ELK1, CYP2AB1P, OCRL, TMEM200A, NTS, SORBS2, DPYSL3, LCT, AKAP11, PSD3, PRRC2C, LCN9, KIAA1958, APPL2, COG6, ELOVL5, RP11-100G15.10, PTGS2, MAP3K5, DHCR24, RGL1, ARHGAP18, NKAIN1, NUDT16, GREB1,
CYP51A1, HMGCS1, INHA, ANGPT1, FBXL7, KCNT2, PROK1, AOC3, RAB11FIP3, FAM117B, SEMA6A, RP11-277E18.2, TBL1X, TRDJ2, HERC2P2, LRRC8A, SLC46A3, FLRT2, ZFC3H1, RP11-155G14.5, TRAJ12, MARK1, IL6ST, KIAA0753, CLCN6,
TAB3, PHF10, KIF13B, CDC14B, PRKD1, SLC6A6, NPY5R, BMAL1, PROSER1, OSMR, TMEM164, SV2A, ANTXR1, VAMP4, GSTA10P, ST3GAL4, PDE8B, TPR, GATA6, BRD10, GASK1B, PTCD2P2, PRKAR2B, USP32, PRKCA,
ZFAND5, TCAF1, SIMC1, PTPRN, CHST3, GNA12, ABCA8, LINGO2, SH3PXD2B, SH3BP5, HSPG2, FGF12, TNFSF11, ITGB1P1, HECTD4, RAPGEF4, NOBOX, ATRX, NAF1, HMGCR, TMEM229A, TJP1, PGA5, MGAT5, HELZ,
ARHGAP31, ATRNL1, GRAMD1B, KLF9, NCOA1, TRAJ23, CD99, USP48, NR5A2, GAGE2E, SLC9B2, SMC6, ABCA6, GPC6, GAPDHP74, TOP2B, TTC3, RANBP2, SOCS5, CEP170, TRPC1, RTL9, RHOBTB1, GLDN, FAM120A,
MBOAT4, PORCN, RP11-12D5.2, GKN2, AC013461.1, TMX4, RDX, TRAJ20, AQP2, FKBP5, BMS1P12, CDH2, CTB-50E14.5, HS2ST1, RB1, CACNA1C, OSBPL6, RP11-578C11.2, USO1, KCTD3, LCORL, RP11-49I11.3, MBNL3, TMEM150C, DUOX2,
PWWP3B, RP11-3B12.4, FAM228A, AADAC, ANTXR2, EIF3A, PAM, NACAD, ASCC3, ARHGAP42, FAM120B, BLTP1, MYO1B, CEP120, ADORA2BP1, FNDC4, C1QTNF1, RAD50, NOL8, TRAJ35, RP11-252P18.1, ZNF275, TRAJ22, BBS12, ENOX2,
LRRTM3, BACE1, ADAM23, INO80, SLC19A2, OR4P1P, RP11-446H18.1, QSER1, RP11-764I5.1, OR10G9, DEFT1P, DUSP5P1, NCOR1, NPAS2, MCL1, CST2, RP11-454P7.1, ITSN1, CNTRL, FOXO1, EP300, EEA1, RP11-321E2.5, HERC2, IRAK3,
RBFOX1, TMEM131, BICRAL, PAPPA, KIF2A, SMIM10, TBC1D9B, MPDZ, FHIP1B, MBNL2, GALNT15, PTGES, DPY19L2P5, AC244489.1, MTCO1P39, CHAMP1, ROBO1, ZC3H7A, EML5, PTPRG, CELA2B, MYCBP2, TRAJ33, JMJD1C, TCAF1P1

Transcription factor: GLI3 (GLI family zinc finger 3)
